GO term: meiotic spindle assembly checkpoint signaling
Species: Gallus gallus
Database: Gene Ontology annotations
Description: A signal transduction process that contributes to a meiotic spindle assembly checkpoint, that delays the metaphase/anaphase transition of a meiotic cell cycle until the spindle is correctly assembled and chromosomes are attached to the spindle.
Identifier: GO:0033316
Synonyms: meiotic spindle assembly checkpoint; signal transduction involved in meiotic spindle assembly checkpoint
Parent terms: is a meiotic spindle checkpoint signaling; is a spindle assembly checkpoint signaling
Aspect: biological process
Evidence codes: IBA biological aspect of ancestor

Genes annotated directly (1):
- TTK (TTK protein kinase): involved in, IBA
